pharyngeal arch artery morphogenesis (GO:0061626)
Rattus norvegicus, miEAA, GO Annotations indirect mature

microRNAs (3):
rno-miR-200a-3p, rno-miR-494-3p, rno-miR-99a-5p
